microRNA set: ciliary plasm (GO:0097014)
Species: Homo sapiens
Database: miEAA, GO Annotations indirect mature

microRNAs (1):
- hsa-miR-221-3p
